chylomicron remnant
Macaca mulatta, Gene Ontology annotations

A lipoprotein particle that is derived from a mature chylomicron particle by the removal of triglycerides from the chylomicron core by lipoprotein lipase and the subsequent loss of surface components. It characteristically contains apolipoprotein E (APOE) and is cleared from the blood by the liver.

Identifier: GO:0034360
Parent terms: is a chylomicron
Aspect: cellular component
Evidence codes: IEA electronic annotation

Genes annotated directly (1):
- APOE (apolipoprotein E): part of, IEA
